spermatid differentiation
Homo sapiens, Gene Ontology annotations

The process whose specific outcome is the progression of a spermatid over time, from initial commitment of the cell to a specific fate, to the fully functional differentiated cell.

Identifier: GO:0048515
Synonyms: spermatid cell differentiation
Parent terms: is a developmental process involved in reproduction; is a cellular process involved in reproduction in multicellular organism; is a cell differentiation; part of spermatogenesis
Child terms with annotated genes: spermatid development (195)
Aspect: biological process
Evidence codes: IEA electronic annotation; ISS sequence or structural similarity

Genes annotated directly (9):
- MAST2 (microtubule associated serine/threonine kinase 2): involved in, ISS
- SEPTIN4 (septin 4): involved in, ISS
- RHBDD1 (rhomboid domain containing 1): involved in, ISS; IEA
- DDX6 (DEAD-box helicase 6): involved in, IEA
- NPHP1 (nephrocystin 1): involved in, ISS
- NME5 (NME/NM23 family member 5): involved in, IEA
- RBM46 (RNA binding motif protein 46): involved in, ISS; IEA
- TMEM119 (transmembrane protein 119): involved in, ISS; IEA
- VPS54 (VPS54 subunit of GARP complex): involved in, IEA

Further genes annotated to more specific terms (194):
CATSPERT, CEP131, SUFU, CYLC1, SPEF2, CFAP61, DNALI1, PDCL2, ARMC3, ZMYND12, BSPH1, KAT5, GALNTL5, DNHD1, GARIN1A, DNAH12, TMPRSS12, STK33, TTC12, ADAD2, CFAP43, PCSK4, RIMBP3C, MYCBPAP, RNF8,
ZPBP2, CDYL, FXR1, ELSPBP1, FAM9B, RIMBP3B, CFAP53, DRC7, CATSPERE, TSSK4, SEMG1, SEPTIN12, LRRC46, KLC3, ROPN1L, CFAP69, DPY19L2, DHH, CEP128, FNDC3A, MNS1, CFAP65, SBF1, PRM2, ZPBP,
OSBP2, DDX25, SPEM3, CCDC38, FNDC8, PLN, CATSPER3, DNAH7, MEIG1, SUN5, SRPK1, TPGS1, CFAP54, IQCF1, CEP57, ARMC2, FAM9C, BBS2, SPANXB1, CCDC42, SPACA1, CHD5, ABHD2, DEFB1, PFN4,
FSIP2, SPEM1, CCIN, TNP2, CFAP44, GK2, TSSK2, TTLL5, PIWIL1, EIF4G3, NECTIN2, SPINK2, SLC26A6, NSUN7, TTC21A, SPAG17, BBOF1, CCDC181, SLC9A8, PLD6, VPS13B, IFT81, DNAH1, CFAP47, CCDC62,
CFAP58, ACTL9, PSME4, ADCY10, GARIN1B, TTLL1, HSPA2, CATSPERB, CFAP97D1, KNL1, SPACDR, BRDT, ADGRG2, TUBA8, SELENOF, CATSPERQ, RFX2, MEIOC, CATSPERD, RSPH6A, ZMYND15, TSSK3, CABYR, AGFG1, CCDC146,
SLC26A3, CCR6, ING2, SEC23IP, GLI1, AXDND1, CCDC136, RSPH1, RIMBP3, FAM9A, CATSPER1, VDAC3, CATSPER4, FAM170A, H2BC1, CHN2, ACRBP, EPC1, TDRD5, CATSPERZ, YTHDC2, TNP1, ROPN1B, CATSPER2, CCDC159,
TSSK6, AGFG2, DZIP1, ARMC12, PAFAH1B1, CFTR, SEMG2, SMARCA2, YIF1B, CATSPERG, CFAP20, IZUMO3, SPATA16, DRC9, CCDC63, CFAP206, CCER1, ADGB, TSSK1B, IQCN, ROPN1, TBC1D21, BBS4, PRKACA, JAM2,
TUBG1, DNAH3, SEPTIN14, DYNLL1, EFCAB9, SPPL2C, DPY19L2P2, H1-7, PYGO1, MKKS, SOX30, PRM1, CFAP157, CIB1, PTCH1, CATSPERH, CCDC178, ACTL7A, SYCP3
